GO term: cellular response to topologically incorrect protein
Species: Homo sapiens
Database: Gene Ontology annotations
Description: Any process that results in a change in state or activity of a cell (in terms of movement, secretion, enzyme production, gene expression, etc.) as a result of a protein that is not folded in its correct three-dimensional structure.
Identifier: GO:0035967
Parent terms: is a cellular response to stress; is a response to topologically incorrect protein
Child terms with annotated genes: cellular response to unfolded protein (79); cellular response to misfolded protein (16)
Aspect: biological process
Evidence codes: IMP mutant phenotype

Genes annotated directly (1):
- HDAC6 (histone deacetylase 6): involved in, IMP PMID:16192271

Further genes annotated to more specific terms (92):
- AATF (apoptosis antagonizing transcription factor)
- ABCB10 (ATP binding cassette subfamily B member 10)
- AGR2 (anterior gradient 2, protein disulphide isomerase family member)
- AKIRIN2 (akirin 2)
- AMFR (autocrine motility factor receptor)
- ASB11 (ankyrin repeat and SOCS box containing 11)
- ATF3 (activating transcription factor 3)
- ATF4 (activating transcription factor 4)
- ATF6 (activating transcription factor 6)
- ATF6B (activating transcription factor 6 beta)
- ATXN3 (ataxin 3)
- BAG3 (BAG cochaperone 3)
- BAK1 (BCL2 antagonist/killer 1)
- BAX (BCL2 associated X, apoptosis regulator)
- BHLHA15 (basic helix-loop-helix family member a15)
- CAV1 (caveolin 1)
- CDK5RAP3 (CDK5 regulatory subunit associated protein 3)
- CREB3 (cAMP responsive element binding protein 3)
- CREB3L1 (cAMP responsive element binding protein 3 like 1)
- CREBZF (CREB/ATF bZIP transcription factor)
- CTH (cystathionine gamma-lyase)
- CUL3 (cullin 3)
- DAB2IP (DAB2 interacting protein)
- DAXX (death domain associated protein)
- DDIT3 (DNA damage inducible transcript 3)
- DERL1 (derlin 1)
- DERL2 (derlin 2)
- DERL3 (derlin 3)
- DNAJB12 (DnaJ heat shock protein family (Hsp40) member B12)
- DNAJB14 (DnaJ heat shock protein family (Hsp40) member B14)
- DNAJC10 (DnaJ heat shock protein family (Hsp40) member C10)
- DNAJC18 (DnaJ heat shock protein family (Hsp40) member C18)
- DNAJC3 (DnaJ heat shock protein family (Hsp40) member C3)
- EDEM2 (ER degradation enhancing alpha-mannosidase like protein 2)
- EDEM3 (ER degradation enhancing alpha-mannosidase like protein 3)
- EIF2AK3 (eukaryotic translation initiation factor 2 alpha kinase 3)
- EIF2S1 (eukaryotic translation initiation factor 2 subunit alpha)
- ERLEC1 (endoplasmic reticulum lectin 1)
- ERMP1 (endoplasmic reticulum metallopeptidase 1)
- ERN1 (endoplasmic reticulum to nucleus signaling 1)
- ERN2 (endoplasmic reticulum to nucleus signaling 2)
- ERO1A (endoplasmic reticulum oxidoreductase 1 alpha)
- ERO1B (endoplasmic reticulum oxidoreductase 1 beta)
- HERPUD1 (homocysteine inducible ER protein with ubiquitin like domain 1)
- HERPUD2 (HERPUD family member 2)
- HSF1 (heat shock transcription factor 1)
- HSPA1A (heat shock protein family A (Hsp70) member 1A)
- HSPA5 (heat shock protein family A (Hsp70) member 5)
- HSPB8 (heat shock protein family B (small) member 8)
- HSPD1 (heat shock protein family D (Hsp60) member 1)
- KLHL15 (kelch like family member 15)
- MANF (mesencephalic astrocyte derived neurotrophic factor)
- MBTPS1 (membrane bound transcription factor peptidase, site 1)
- MBTPS2 (membrane bound transcription factor peptidase, site 2)
- NFE2L2 (NFE2 like bZIP transcription factor 2)
- OPTN (optineurin)
- OS9 (OS9 endoplasmic reticulum lectin)
- PACRG (parkin coregulated)
- PARP16 (poly(ADP-ribose) polymerase family member 16)
- PARP6 (poly(ADP-ribose) polymerase family member 6)
- PARP8 (poly(ADP-ribose) polymerase family member 8)
- PIAS2 (protein inhibitor of activated STAT 2)
- PRKN (parkin RBR E3 ubiquitin protein ligase)
- PRNP (prion protein (Kanno blood group))
- PTPN1 (protein tyrosine phosphatase non-receptor type 1)
- QRICH1 (glutamine rich 1)
- RHBDD1 (rhomboid domain containing 1)
- RHBDD2 (rhomboid domain containing 2)
- RNF126 (ring finger protein 126)
- RNF7 (ring finger protein 7)
- RPAP2 (RNA polymerase II associated protein 2)
- RTCB (RNA 2',3'-cyclic phosphate and 5'-OH ligase)
- SELENOS (selenoprotein S)
- SERP1 (stress associated endoplasmic reticulum protein 1)
- SERP2 (stress associated endoplasmic reticulum protein family member 2)
- SIRT1 (sirtuin 1)
- STUB1 (STIP1 homology and U-box containing protein 1)
- TBL2 (transducin beta like 2)
- TM7SF3 (transmembrane 7 superfamily member 3)
- TMBIM4 (transmembrane BAX inhibitor motif containing 4)
- TMBIM6 (transmembrane BAX inhibitor motif containing 6)
- TMTC4 (transmembrane O-mannosyltransferase targeting cadherins 4)
- TSLIG1 (tRNA splicing ligase complex subunit 1)
- UBE2W (ubiquitin conjugating enzyme E2 W)
- UBR4 (ubiquitin protein ligase E3 component n-recognin 4)
- UBR5 (ubiquitin protein ligase E3 component n-recognin 5)
- UFD1 (ubiquitin recognition factor in ER associated degradation 1)
- VAPB (VAMP associated protein B and C)
- VCP (valosin containing protein)
- WFS1 (wolframin ER transmembrane glycoprotein)
- XBP1 (X-box binding protein 1)
- YOD1 (YOD1 deubiquitinase)
